ASTX-660
Homo sapiens, Probes & Drugs

Targets (4):
- BIRC2 (baculoviral IAP repeat containing 2): cellular pActivity 9.49
- KCNH2 (potassium voltage-gated channel subfamily H member 2): cellular pActivity 5.05
- KRAS (KRas proto-oncogene, GTPase): biochemical pActivity 6.09
- XIAP (X-linked inhibitor of apoptosis): cellular pActivity 8.29
